Organism: Schizosaccharomyces pombe
Source: Gene Ontology annotations
Aspect: biological process
Evidence codes: IBA biological aspect of ancestor; IEA electronic annotation

Genes annotated directly (2):
- hnt1 (adenosine 5'-monophosphoramidase): involved in, IBA
- isn1 (IMP 5'-nucleotidase): involved in, IEA

Further genes annotated to more specific terms (123):
- ada1 (adenosine deaminase Ada1)
- ade1 (phosphoribosylamine-glycine ligase/phosphoribosylformylglycinamidine cyclo-ligase)
- ade10 (bifunctional IMP cyclohydrolase/phosphoribosylaminoimidazolecarboxamideformyltransferase)
- ade2 (adenylosuccinate synthetase Ade2)
- ade3 (phosphoribosylformylglycinamidine synthase Ade3)
- ade4 (amidophosphoribosyltransferase Ade4)
- ade5 (phosphoribosylglycinamide formyltransferase)
- ade6 (phosphoribosylaminoimidazole carboxylase Ade6)
- ade7 (phosphoribosylaminoimidazolesuccinocarboxamide synthase)
- ade8 (adenylosuccinate lyase Ade8)
- adk1 (adenylate kinase Adk1)
- ado1 (adenosine kinase)
- aph1 (bis(5'-nucleosidyl)-tetraphosphatase)
- aps1 (diadenosine 5',5'''-p1,p6-hexaphosphate hydrolase Aps1)
- apt1 (adenine phosphoribosyltransferase)
- atp1 (F1F0 ATP synthase subunit alpha)
- atp14 (F1-ATPase subunit H)
- atp15 (F0-ATPase epsilon subunit Atp15)
- atp16 (F1-ATPase delta subunit atp16)
- atp17 (F0-ATPase subunit F)
- atp18 (F0-ATPase subunit J)
- atp19 (F0-ATPase subunit K)
- atp2 (F1F0 ATP synthase subunit beta)
- atp20 (F0-ATPase subunit G)
- atp3 (F1-ATPase gamma subunit atp3)
- atp4 (F0-ATPase subunit atp4)
- atp5 (F0-ATPase delta subunit atp5)
- atp6 (ATP synthase F0 subunit 6)
- atp7 (F0-ATPase subunit D)
- atp8 (ATP synthase F0 subunit 8)
- atp9 (ATP synthase F0 subunit 9)
- caa1 (aspartate aminotransferase)
- cdc22 (ribonucleoside reductase large subunit Cdc22)
- cgs2 (dual-specifity cAMP/cGMP phosphodiesterase Cgs2)
- cts1 (CTP synthase Cts1)
- cyr1 (adenylate cyclase)
- dcd1 (deoxycytidylate deaminase)
- dut1 (deoxyuridine 5'-triphosphate nucleotidohydrolase)
- eno101 (enolase)
- eno102 (enolase)
- fba1 (fructose-bisphosphate aldolase Fba1)
- fmn1 (riboflavin kinase Fmn1)
- gcd1 (glucose-6-phosphate 1-dehydrogenase)
- gnd1 (phosphogluconate dehydrogenase)
- gpd3 (glyceraldehyde 3-phosphate dehydrogenase Gpd3)
- gpm1 (phosphoglycerate mutase Gpm1)
- grs1 (glycine--tRNA (Gly) ligase Grs1)
- gua1 (IMP dehydrogenase Gua1)
- gua2 (GMP synthase Gua2)
- guk1 (guanylate kinase)
- gut2 (glycerol-3-phosphate dehydrogenase Gut2)
- hal3 (thymidylate synthase)
- ham1 (nucleoside triphosphatase Ham1)
- hpt1 (xanthine phosphoribosyltransferase)
- hxk1 (hexokinase 1)
- hxk2 (hexokinase 2)
- idn1 (gluconokinase)
- idp1 (isocitrate dehydrogenase Idp1)
- inh1 (ATPase inhibitor)
- maa1 (aspartate aminotransferase Maa1)
- mdh1 (malate dehydrogenase)
- mug182 (NADHX epimerase)
- nad1 (FAD synthetase Nad1)
- ndk1 (nucleoside diphosphate kinase Ndk1)
- nit1 (nitrilase superfamily protein)
- nnr2 (NADHX dehydratase Nnr2)
- npt1 (nicotinate phosphoribosyltransferase)
- nrk1 (nicotinamide riboside kinase)
- odc1 (2-oxoadipate/2-oxoglutarate transporter)
- pfk1 (6-phosphofructokinase)
- pgi1 (glucose-6-phosphate isomerase)
- pgk1 (phosphoglycerate kinase Pgk1)
- pgl1 (6-phosphogluconolactonase)
- pho8 (alkaline phosphatase)
- pnc1 (nicotinamidase Pnc1)
- pos5 (NADH kinase Pos5)
- prs5 (ribose-phosphate pyrophosphokinase Prs5)
- pyk1 (pyruvate kinase)
- qns1 (glutamine-dependent NAD(+) synthetase)
- rbk1 (ribokinase)
- rki1 (ribose 5-phosphate isomerase)
- rpe1 (ribulose phosphate 3-epimerase)
- spd1 (ribonucleotide reductase (RNR) inhibitor)
- SPOM_SPAC1039.02 (phosphoprotein phosphatase)
- SPOM_SPAC17G6.03 (phosphoprotein phosphatase)
- SPOM_SPAC1805.16C (purine nucleoside phosphorylase)
- SPOM_SPAC1B1.02C (NAD/NADH kinase)
- SPOM_SPAC1B3.01C (uracil phosphoribosyltransferase)
- SPOM_SPAC24B11.05 (pyrimidine 5'-nucleotidase)
- SPOM_SPAC3C7.13C (glucose-6-phosphate 1-dehydrogenase)
- SPOM_SPAC3H5.11 (NAD/NADH kinase)
- SPOM_SPAC4A8.14 (ribose-phosphate pyrophosphokinase)
- SPOM_SPAC694.03 (nicotinamide-nucleotide adenylyltransferase)
- SPOM_SPAC806.06C (nicotinamide mononucleotide adenylyltransferase)
- SPOM_SPACUNK4.15 (2',3'-cyclic-nucleotide 3'-phosphodiesterase)
- SPOM_SPBC1778.03C (NADH pyrophosphatase)
- SPOM_SPBPB2B2.06C (phosphoprotein phosphatase)
- SPOM_SPCC1620.06C (ribose-phosphate pyrophosphokinase)
- SPOM_SPCC24B10.02C (NAD/NADH kinase)
- SPOM_SPCC965.14C (cytosine deaminase)
- suc22 (ribonucleotide reductase small subunit Suc22)
- tal1 (transaldolase)
- tdh1 (glyceraldehyde-3-phosphate dehydrogenase Tdh1)
- tim11 (F0-ATPase subunit E)
- tkt1 (transketolase)
- tmp1 (thymidylate kinase Tmp1)
- tpi1 (triose-phosphate isomerase Tpi1)
- uck2 (uracil phosphoribosyltransferase)
- ura1 (bifunctional carbamoyl-phosphate synthase/aspartate carbamoyltransferase Ura1)
- ura2 (dihydroorotase Ura2)
- ura3 (dihydroorotate dehydrogenase)
- ura4 (orotidine 5'-phosphate decarboxylase Ura4)
- ura5 (orotate phosphoribosyltransferase Ura5)
- ura6 (uridylate kinase)
- urg2 (uracil phosphoribosyltransferase)
- urh1 (uridine ribohydrolase)
- urh2 (uridine ribohydrolase)
- urk1 (uridine kinase/uracil phosphoribosyltransferase)
- vma1 (V-type ATPase V1 domain-containing subunit A)
- vma2 (H(+)-transporting V1 sector ATPase subunit B)
- yfh7 (uridine kinase)
- ynd1 (apyrase)
- zwf1 (glucose-6-phosphate 1-dehydrogenase)

GO term: nucleotide metabolic process
The chemical reactions and pathways involving a nucleotide, a nucleoside that is esterified with (ortho)phosphate or an oligophosphate at any hydroxyl group on the glycose moiety; may be mono-, di- or triphosphate; this definition includes cyclic nucleotides (nucleoside cyclic phosphates).
Identifier: GO:0009117
Synonyms: nucleotide metabolism
Parent terms: is a nucleoside phosphate metabolic process
Child terms with annotated genes: purine nucleotide metabolic process (92); pyrimidine nucleotide metabolic process (22); nucleotide biosynthetic process (76); nucleotide catabolic process (26); cyclic nucleotide metabolic process (3); ribonucleotide metabolic process (73); 2'-deoxyribonucleotide metabolic process (8); diadenosine polyphosphate metabolic process (4); nicotinamide nucleotide metabolic process (47); flavin adenine dinucleotide metabolic process (1)
